Organism: Danio rerio
Source: Gene Ontology annotations
Aspect: biological process
Evidence codes: IMP mutant phenotype; ISS sequence or structural similarity

Genes annotated directly (5):
- chd7 (chromodomain helicase DNA binding protein 7): acts upstream of or within, IMP PMID:37686337
- dhrs12la (dehydrogenase/reductase 12-like a): acts upstream of or within positive effect, IMP PMID:31702067
- swap70b (switching B cell complex subunit SWAP70b): acts upstream of or within, IMP PMID:21875669
- tenm4 (teneurin transmembrane protein 4): involved in, ISS
- znf16l (zinc finger protein 16 like): involved in, IMP PMID:26459222

GO term: positive regulation of oligodendrocyte differentiation
Any process that activates or increases the frequency, rate or extent of oligodendrocyte differentiation.
Identifier: GO:0048714
Synonyms: up regulation of oligodendrocyte differentiation; up-regulation of oligodendrocyte differentiation; upregulation of oligodendrocyte differentiation
Parent terms: is a positive regulation of glial cell differentiation; is a regulation of oligodendrocyte differentiation
Regulates: positively regulates oligodendrocyte differentiation
